# microglial cell activation

Organism: Bos taurus
Source: Gene Ontology annotations
Aspect: biological process
Evidence codes: IBA biological aspect of ancestor; IEA electronic annotation

The change in morphology and behavior of a microglial cell resulting from exposure to a cytokine, chemokine, cellular ligand, or soluble factor.

Genes annotated directly (3):
- IFNG (interferon gamma): involved in, IEA
- JAK2 (Janus kinase 2): involved in, IEA
- AGER (advanced glycosylation end-product specific receptor): involved in, IEA; IBA

Further genes annotated to more specific terms (3):
- GRN (granulin precursor)
- TYROBP (transmembrane immune signaling adaptor TYROBP)
- CX3CR1 (C-X3-C motif chemokine receptor 1)

Identifier: GO:0001774
Parent terms: is a leukocyte activation involved in inflammatory response; is a macrophage activation; is a glial cell activation
Child terms with annotated genes: microglial cell activation involved in immune response (3)
